Organism: Homo sapiens
Source: ChEA3 tissue library, skin
Content: genes co-expressed with the factor in samples of this tissue

Co-expressed genes (300):
RAPGEF5, ATP11B, ARHGEF12, DSP, PIK3C2G, DSC3, CRYBG3, APPL1, DENND4C, SNX13, AHNAK, SESN3, CTD-2008P7.5, GTF2IP14, RAB27B, RPS23P3, RBL2, LNPEP, ARHGAP5, CNOT6L, HECTD1, ELF1, AHR, SYNE2, MEGF9,
FLG2, MBNL3, SELENOP, RP11-129H15.1, BRAF, VAV3, ACOX1, ADGRL3, DOP1A, AIMP1P1, ALDH3A2, RALGAPA1, ACAP2, ACSL1, PSMC1P12, HIPK3, DSG1, MRPL15P1, SACK1B, DIP2B, BLTP1, ECM2, VPS13D, PNRC1, PIK3CA,
ABCA8, FRMD4B, GRHL1, PIK3R1, MEF2A, C1orf21, NMBR, WDFY3, GAB1, OR2A1, TMT1A, SP3, MFAP3L, FLG, PLXDC2, ANK2, ZDHHC20, IDE, LRBA, RP11-340I6.5, AC004022.8, CDON, PALMD, FBXL3, ZNRF2,
CREG1, ZBTB1, ZFYVE9, ENDOD1, MCC, RP11-420C9.1, RP1-228H13.2, RP11-255H23.5, KIF13B, MAP3K2, ESYT2, AQP1, SGMS1, PLEKHG1, DKK2, PARM1, DMXL1, ITGAV, ARL5A, SCARB2, MTUS1, SIK2, DICER1, OXR1, BCL2,
RP5-1119A7.11, TTC39B, MACF1, UBR3, SPAG9, CYP39A1, PLA2R1, TET2, SPARCL1, TXNIP, EPC2, KDM7A, SH3GLB1, SCEL, ERAP1, MAN1A1, DSC1, ABHD5, PPM1A, CTNND1, KDM3A, CLCA2, EXOC6B, BRWD1, ZNF117,
DDX6, ANGPTL1, SPINK5, SPG11, KIDINS220, LPAR6, NEBL, LRRK2, SLC40A1, MYCBP2, ZNF704, OSBPL8, GOLGA8N, FGL2, CASP1P2, PPP4R3B, ITPR2, BACH1, SNRK, TNFSF10, ZHX1, ADD3, DOCK9, ARHGAP32, CTSG,
ITGA9, CD207, NTRK2, ARFGEF2, PLD1, IL36R, UTRN, SLK, DEPTOR, HSPA4L, SMAD5, RELCH, MFN1, HERC1, FCHO2, RP11-567O18.1, RPL31, PTPN13, FAT2, CD36, ZC3H12C, ZNF460, ABCA12, ABCA10, SLC9A2,
ZNF91, SVIL, SETX, RP11-673D15.9, CPA3, PPM1L, NR3C2, TRPS1, RANBP2, CFD, COL14A1, PANK3, FRG2HP, ABLIM1, AADACL3, LIPK, PDIK1L, LRIG3, RP11-459D22.1, ARAP2, MNDA, CRYBG1, CEP350, STRN, SOAT1,
PTPRE, CD200R1, MED13, CST6, ZNF679, TIAM1, SETD7, PGAP1, SOS2, POF1B, PLCL1, UPF2, DGAT2, NOTCH2, EIF4B, ATP7A, ATP13A4, RABGAP1, KCTD12, ZNF770, SP1, FAT4, ATG2B, ITM2B, SPTBN1,
CNTN1, LIPN, FHIP1A, ARHGEF37, KLHL24, SECISBP2L, FAR2, MTURN, ATAD2B, FRYL, GPD1L, TRAPPC8, MGAT4A, DENND6A, AHNAK2, ELOVL4, PATJ, ACSBG1, DCLK1, DOCK1, RANBP9, SLC25A5P4, CAST, TC2N, GK5,
MAS1L, ABHD13, MUC15, SLC30A1, CCSER1, ENSA, TGFBR3, CALCRL, RP1-101G11.2, PCM1, GABPA, AC069063.1, FCF1P5, SGK2, DST, RLF, OGFRL1, CTSO, JAK2, IL20RA, RP11-618P17.4, TLCD4, CERS3, KB-67B5.12, CMA1,
LIFR, F13A1, WWP1, LLNLF-18A12.1, MAP3K1, FCER1A, GAREM1, MED13L, PCGF5, RORA, KREMEN1, RNF144B, RP11-405F3.2, KLF2P1, TLR1, CAPNS2, TP63, MON2, SEMA3G, ZNF658, SPON1, KTN1, RPS6KA3, RBMXL1, DGAT2L6

Transcription factor: ZNF436 (zinc finger protein 436)
